GO term: negative regulation of calcium ion-dependent exocytosis of neurotransmitter
Species: Homo sapiens
Database: Gene Ontology annotations
Description: Any process that stops, prevents or reduces the frequency, rate or extent of calcium ion-dependent exocytosis of neurotransmitter.
Identifier: GO:1903234
Synonyms: down regulation of calcium ion-dependent exocytosis of neurotransmitter; down-regulation of calcium ion-dependent exocytosis of neurotransmitter; downregulation of calcium ion-dependent exocytosis of neurotransmitter
Parent terms: is a negative regulation of calcium ion-dependent exocytosis; is a regulation of calcium ion-dependent exocytosis of neurotransmitter; is a negative regulation of synaptic vesicle exocytosis
Regulates: negatively regulates calcium ion-regulated exocytosis of neurotransmitter
Aspect: biological process
Evidence codes: ISS sequence or structural similarity

Genes annotated directly (1):
- CDK5 (cyclin dependent kinase 5): acts upstream of or within, ISS (occurs in hippocampal neuron)
